trans-Golgi network
Macaca mulatta, Gene Ontology annotations

The network of interconnected tubular and cisternal structures located within the Golgi apparatus on the side distal to the endoplasmic reticulum, from which secretory vesicles emerge. The trans-Golgi network is important in the later stages of protein secretion where it is thought to play a key role in the sorting and targeting of secreted proteins to the correct destination.

Identifier: GO:0005802
Synonyms: TGN; trans Golgi network
Parent terms: is a Golgi apparatus subcompartment
Child terms with annotated genes: trans-Golgi network membrane (107)
Aspect: cellular component
Evidence codes: IBA biological aspect of ancestor; IEA electronic annotation; ISS sequence or structural similarity

Genes annotated directly (10):
- ARL1 (ADP ribosylation factor like GTPase 1): part of, IEA
- ATP7B (ATPase copper transporting beta): colocalizes with, IEA | located in, IEA | is active in, IBA
- FURIN (furin, paired basic amino acid cleaving enzyme): is active in, IBA; IEA | located in, IEA
- GOLGA1 (golgin A1): located in, IEA | part of, IEA
- GPER1 (G protein-coupled estrogen receptor 1): located in, IEA; ISS
- LOC697670 (endosome/lysosome-associated apoptosis and autophagy regulator 1): colocalizes with, IBA
- LOC700142 (endosome/lysosome-associated apoptosis and autophagy regulator 1): colocalizes with, IBA
- OPTN (optineurin): located in, IEA; ISS
- PLEKHA8 (pleckstrin homology domain containing A8): located in, IEA | is active in, IEA
- SCOC (short coiled-coil protein): located in, IEA | colocalizes with, IBA

Genes annotated directly: located in, IEA | is active in, IBA (12):
- TBC1D23 (TBC1 domain family member 23)
- GGA1 (golgi associated, gamma adaptin ear containing, ARF binding protein 1)
- YIPF6 (Yip1 domain family member 6)
- C16H17orf75 (chromosome 16 C17orf75 homolog)
- RELCH (RAB11 binding and LisH domain, coiled-coil and HEAT repeat containing)
- BACE1 (beta-secretase 1)
- GGA2 (golgi associated, gamma adaptin ear containing, ARF binding protein 2)
- ARFGEF1 (ADP ribosylation factor guanine nucleotide exchange factor 1)
- CNST (consortin, connexin sorting protein)
- AP4B1 (adaptor related protein complex 4 subunit beta 1)
- GGA3 (golgi associated, gamma adaptin ear containing, ARF binding protein 3)
- ARFGEF2 (ADP ribosylation factor guanine nucleotide exchange factor 2)

Genes annotated directly: located in, IEA (101):
AP1G1, AP4E1, APOA5, ARFRP1, ATP11B, ATP2C1, AZIN2, B4GALT5, BECN1, BICD1, BST2, CA4, CD74, CDH1, CHAC1, CHID1, CIMAP3, CLASP1, CLASP2, CLIP3, CLN3, CLTB, CLTC, CLTCL1, CORO7,
DNAAF6, DPY30, EIPR1, FAT2, FER1L6, FUT7, FUT9, GAK, GBA1, GBF1, GCNT1, GDI1, GDI2, GORAB, GPR108, GRN, HOOK2, INPP5K, KIAA0319L, LRRK2, MME, MYO18A, NBEA, NMNAT2, OCRL,
OSBP, OSBPL10, OSBPL11, OSBPL9, OTOF, PCSK1N, PIK3C2A, PLEKHA3, PLOD3, PLPP3, POSTN, PREPL, PRKD1, RAB11A, RAB13, RAB14, RAB21, RAB29, RAB30, RAB6A, RAB7B, RBFOX1, SCAMP1, SH3RF1, SLC2A4,
SLC39A9, SLC41A1, SNAP25, SNX32, SNX9, SOD3, SORL1, STX10, STX16, STX6, STX8, SYT11, TAS2R16, TGFBI, TMEM230, TMEM45B, TRIM3, VAMP7, VPS41, VPS51, VPS52, VPS54, WDR11, WIPI1, WLS,
YIPF2

Genes annotated directly: is active in, IBA (32):
AP1M1, AP1M2, AP3M1, AP3M2, ARL5A, ARL5B, ATP8A1, ATP8A2, ATP8B1, ATP8B2, ATP8B3, ATP8B4, BACE2, CCDC186, CHST6, CLVS1, CLVS2, DOP1A, GOLPH3L, M6PR, MS4A6E, PCSK4, PCSK5, PCSK7, PHAF1,
PI4K2A, PI4K2B, SYS1, TRAPPC6B, TRAPPC9, YIPF4, YIPF5

Genes annotated directly: is active in, IBA | located in, IEA (28):
- RAB32 (RAB32, member RAS oncogene family)
- ATP9B (ATPase phospholipid transporting 9B (putative))
- TJAP1 (tight junction associated protein 1)
- DENND5A (DENN domain containing 5A)
- BIRC6 (baculoviral IAP repeat containing 6)
- MLANA (melan-A)
- ATP7A (ATPase copper transporting alpha)
- TGOLN2 (trans-golgi network protein 2)
- GCC2 (GRIP and coiled-coil domain containing 2)
- SLC24A5 (solute carrier family 24 member 5)
- VAMP4 (vesicle associated membrane protein 4)
- FAM91A1 (family with sequence similarity 91 member A1)
- MARCHF9 (membrane associated ring-CH-type finger 9)
- CCDC91 (coiled-coil domain containing 91)
- ATP9A (ATPase phospholipid transporting 9A (putative))
- GOLPH3 (golgi phosphoprotein 3)
- MS4A6A (membrane spanning 4-domains A6A)
- MARCHF4 (membrane associated ring-CH-type finger 4)
- IGF2R (insulin like growth factor 2 receptor)
- AP4M1 (adaptor related protein complex 4 subunit mu 1)
- PHETA2 (PH domain containing endocytic trafficking adaptor 2)
- CHST2 (carbohydrate sulfotransferase 2)
- RAB38 (RAB38, member RAS oncogene family)
- GSAP (gamma-secretase activating protein)
- ARAP1 (ArfGAP with RhoGAP domain, ankyrin repeat and PH domain 1)
- KLHL20 (kelch like family member 20)
- MS4A7 (membrane spanning 4-domains A7)
- CHST4 (carbohydrate sulfotransferase 4)

Genes annotated directly: is active in, IEA (4):
- PARP12 (poly(ADP-ribose) polymerase family member 12)
- SLC35B2 (solute carrier family 35 member B2)
- SLC35B3 (solute carrier family 35 member B3)
- TPST2 (tyrosylprotein sulfotransferase 2)

Further genes annotated to more specific terms (64):
AFTPH, AP1S1, AP1S3, AQP2, ARF1, ARF6, ARFIP1, ARFIP2, ASAP1, ATG9A, ATP2C2, BAIAP3, BOK, BPNT2, CABP7, CALN1, CD2AP, CERK, CLBA1, CPTP, FCMR, GOPC, HOGA1, LGR5, LOC694289,
LRBA, MMP24, MYO1B, MYO6, NDC1, NDST1, NSG1, PI4KB, PICK1, PLD4, PTGFRN, RAB11FIP3, RAB31, RAB43, ROS1, SCAMP2, SCAMP3, SCAMP4, SCAMP5, SCYL2, SEC22B, SLC30A5, SLC30A6, SLC30A7, SLC66A2,
SLC9A8, SNX1, ST3GAL1, STING1, STX11, SYNRG, TEPSIN, TMEM165, TMEM79, TTPAL, VAMP5, VPS53, YIPF1, ZDHHC23
